Organism: Homo sapiens
Source: Human Phenotype Ontology gene annotations

Genes with this phenotype in their diseases (5):
- AR (androgen receptor): Partial androgen insensitivity syndrome (ORPHA:90797, occasional); androgen insensitivity syndrome (OMIM:300068); Complete androgen insensitivity syndrome (ORPHA:99429, very frequent)
- CYP17A1 (cytochrome P450 family 17 subfamily A member 1): Congenital adrenal hyperplasia due to 17-alpha-hydroxylase deficiency (ORPHA:90793, occasional)
- MAMLD1 (mastermind like domain containing 1): X-linked myotubular myopathy-abnormal genitalia syndrome (ORPHA:456328, frequent)
- MTM1 (myotubularin 1): X-linked myotubular myopathy-abnormal genitalia syndrome (ORPHA:456328, frequent)
- WT1 (WT1 transcription factor): Meacham Winn Culler Syndrome (OMIM:608978, 1/13)

Phenotype: Blind vagina
The vagina ends in a blind pouch or sac rather than being connected to the internal genitalia.
Identifier: HP:0040314
Synonyms: Blind-ended vagina
Parent terms: is a Abnormal vagina morphology
